# Fetal Development-L2-Spleen-Megakaryocytes

Organism: Homo sapiens
Source: Enrichr library Azimuth 2023
Set type: marker genes of a cell type
Resource: https://azimuth.hubmapconsortium.org/

Genes (9):
AC002366.3 CNTN1 GP9 HSPG2 ITGA2B PEX16 RNASET2 RP11-556I14.2 SEC24D
